Disease: Meckel syndrome 2
Species: Homo sapiens
Database: Rat Genome Database disease ontology annotations
Description: A Meckel syndrome that has material basis in an autosomal recessive mutation of the TMEM216 gene on chromosome 11q12.2.
Identifier: DOID:0070116
Synonyms: Meckel-Gruber syndrome, type 2; Meckel syndrome type 2; MKS2
Parent terms: is a Meckel syndrome; is a polycystic kidney disease; is a Encephalocele; is a Ciliary Motility Disorders
Evidence codes: EXP inferred from experiment; IAGP association of genotype and phenotype

Genes annotated directly (1):
- TMEM216 (transmembrane protein 216): EXP from CTD; IAGP from ClinVar; IAGP from OMIM; 4 more
